Pointed chin
Homo sapiens, DisGeNET, all sources

UMLS: C1844505
Class: Finding

Score 0.3 or more (1):
- ACTG1 (actin gamma 1)

Score 0.1 to 0.3 (70):
ABL1, ACTB, RERE, ATP6V1E1, BCR, CDH11, CHD1, CHRNG, CLCN4, CRKL, DOCK3, ELN, FGF3, FLNA, MTOR, GABRD, GTF2I, HRAS, KIF11, LIMK1, MEIS2, MYH3, NFIX, NOTCH2, OTX2,
PDGFRB, MAPK1, RFC2, SKI, ABCC8, TAF1, MAP3K7, CLIP2, YY1, ZNF148, KCNAB2, SYNGAP1, BAZ1B, NRXN1, GTF2IRD1, TMEM94, CUL7, ZEB2, DNM1L, HUWE1, PLK4, POLR3A, MAN1B1, POGZ, CAMTA1,
OBSL1, AP4E1, POC1A, SETBP1, CNTNAP2, KIFBP, TBL2, TUBGCP4, SETD2, ANKRD11, TBC1D7, CHD8, PRDM16, NSD1, PORCN, CCDC8, SHANK3, TUBGCP6, KLC4, CHAMP1
